# PMC11040904__F4

Organism: Homo sapiens
Source: Harmonizome dataset PFOCR Pathway Figure Associations 2024
Set type: pathway
Association: protein-pathway associations extracted from figures in published literature
Measurement: association by literature curation

Regulatory pathways of PD-L1 via deubiquitination (Pathway Figure Optical Character Recognition, )

Genes (14):
USP18, APC, TINCR, USP8, USP2, USP22, USP5, USP7, USP20, USP51, PDIA6, USP9X, OTUB1, UCHL1

Study: PMC11040904
Link: https://pfocr.wikipathways.org/figures/PMC11040904__F4.html
